BTLA
Homo sapiens, miEAA, miRTarBase mature

microRNAs (70):
- hsa-miR-103a-3p
- hsa-miR-107
- hsa-miR-1224-3p
- hsa-miR-1243
- hsa-miR-1247-3p
- hsa-miR-1261
- hsa-miR-1264
- hsa-miR-130a-5p
- hsa-miR-143-5p
- hsa-miR-150-3p
- hsa-miR-1827
- hsa-miR-186-5p
- hsa-miR-1910-3p
- hsa-miR-2113
- hsa-miR-23a-3p
- hsa-miR-23b-3p
- hsa-miR-23c
- hsa-miR-3121-5p
- hsa-miR-3124-3p
- hsa-miR-3133
- hsa-miR-3162-3p
- hsa-miR-323b-3p
- hsa-miR-335-5p
- hsa-miR-3612
- hsa-miR-3929
- hsa-miR-3944-5p
- hsa-miR-4252
- hsa-miR-4327
- hsa-miR-4446-5p
- hsa-miR-4463
- hsa-miR-4478
- hsa-miR-4536-5p
- hsa-miR-4537
- hsa-miR-455-3p
- hsa-miR-4649-3p
- hsa-miR-4722-5p
- hsa-miR-4755-5p
- hsa-miR-4793-3p
- hsa-miR-485-5p
- hsa-miR-499a-3p
- hsa-miR-499b-3p
- hsa-miR-5006-3p
- hsa-miR-500b-3p
- hsa-miR-508-5p
- hsa-miR-5580-3p
- hsa-miR-630
- hsa-miR-6499-3p
- hsa-miR-650
- hsa-miR-6511a-5p
- hsa-miR-6512-3p
- hsa-miR-6516-5p
- hsa-miR-665
- hsa-miR-6720-5p
- hsa-miR-6746-5p
- hsa-miR-6755-3p
- hsa-miR-6771-5p
- hsa-miR-6808-5p
- hsa-miR-6830-3p
- hsa-miR-6849-3p
- hsa-miR-6879-3p
- hsa-miR-6882-5p
- hsa-miR-6883-3p
- hsa-miR-6884-5p
- hsa-miR-6893-5p
- hsa-miR-7-5p
- hsa-miR-7160-5p
- hsa-miR-766-3p
- hsa-miR-7703
- hsa-miR-8485
- hsa-miR-940
